Compound: Focalin
Species: Homo sapiens
Database: DSigDB
Evidence: approved drug, PubChem bioassay activity

Targets (2):
- SLC6A2 (solute carrier family 6 member 2)
- SLC6A3 (solute carrier family 6 member 3)
